Organism: Homo sapiens
Source: Enrichr library Rare Diseases GeneRIF Gene Lists
Set type: genes associated with a disease
Resource: https://www.ncbi.nlm.nih.gov/gene/about-generif

Genes (14):
AR EAF1 EAF2 ELL FOXA1 GCKR ICE1 MED26 PNPLA3 PPP1R3B RB1 TAF7 TP53 WNT4

Gene list: EAF
